semicircular canal morphogenesis
Homo sapiens, Gene Ontology annotations

The process in which the anatomical structures of the semicircular canals are generated and organized.

Identifier: GO:0048752
Synonyms: embryonic semicircular canal morphogenesis
Parent terms: is a tube morphogenesis; is a embryonic morphogenesis; part of inner ear morphogenesis; part of semicircular canal development
Child terms with annotated genes: semicircular canal formation (1)
Aspect: biological process
Evidence codes: IBA biological aspect of ancestor; IEA electronic annotation; ISS sequence or structural similarity

Genes annotated directly (3):
- TBX1 (T-box transcription factor 1): involved in, ISS
- TBX3 (T-box transcription factor 3): involved in, IEA
- SPARC (secreted protein acidic and cysteine rich): involved in, IBA

Further genes annotated to more specific terms (1):
HOXA1
